neurotrophin TRKA receptor binding
Sus scrofa, Gene Ontology annotations

Binding to a neurotrophin TRKA receptor.

Identifier: GO:0005168
Parent terms: is a neurotrophin TRK receptor binding
Aspect: molecular function
Evidence codes: IEA electronic annotation

Genes annotated directly (3):
- PIK3R1 (phosphoinositide-3-kinase regulatory subunit 1): enables, IEA
- PLCG1 (phospholipase C gamma 1): enables, IEA
- SHC1 (SHC adaptor protein 1): enables, IEA
